8505C THYROID
Homo sapiens, Enrichr library Cancer Cell Line Encyclopedia

Set type: genes highly expressed in a cancer cell line relative to other lines
Resource: https://portals.broadinstitute.org/ccle/home

Genes (56):
MARCHF11, ADARB1, AJAP1, ANKRD30B, APLN, BDNF-AS, CAVIN2, CD274, CHRDL1, DIPK2A, EDIL3, ELK3, ESM1, FGG, FOXC2, GKN2, GPR4, GSDMC, HHIP, KIRREL3, KISS1, KRT14, KRTAP4-7, KRTAP4-9, LHX1,
LOC100505491, LOC100505841, LOC152742, LOC201651, LOC729296, LOC91948, MIR503HG, MIR646HG, MPP4, MYCT1, NKX2-1, NLRP10, NR3C2, NXF3, PDCD1LG2, PDPN, PEAR1, POLM, PRKAR2A, RASA2, RGS4, RNF169, SFTA1P, SHC3, SULT1B1,
SVEP1, SYT16, TLR4, TMOD3, TRPC4, TRPC6
